Plasma cells, Lymph node
Mus musculus, singleCellBase

Papers: Remodeling of light and dark zone follicular dendritic cells governs germinal center responses
Tissue: Lymph node

Markers, PMID 32424359 (9):
- Os9 (amplified in osteosarcoma)
- Prdm1 (PR domain containing 1, with ZNF domain)
- Edem2 (ER degradation enhancer, mannosidase alpha-like 2)
- Irf4 (interferon regulatory factor 4)
- Tnfrsf17 (tumor necrosis factor receptor superfamily, member 17)
- Jchain (immunoglobulin joining chain)
- Derl3 (Der1-like domain family, member 3)
- Cxcr3 (C-X-C motif chemokine receptor 3)
- Mzb1 (marginal zone B and B1 cell-specific protein 1)
